Organism: Rattus norvegicus
Source: Alliance of Genome Resources disease annotations
Evidence codes: IEA electronic annotation

Associated genes (1):
- Fbln5 (fibulin 5): implicated via orthology, IEA based on FBLN5 (Hsa)

Disease: autosomal recessive cutis laxa type IA
An autosomal recessive cutis laxa type I that has material basis in homozygous or compound heterozygous mutation in the FBLN5 gene on chromosome 14q32.
Identifier: DOID:0070135
Synonyms: ARCL1; ARCL1A; autosomal recessive cutis laxa type 1A
Parent terms: is a autosomal recessive cutis laxa type I
